PMC3245506__F2
Homo sapiens, Harmonizome dataset PFOCR Pathway Figure Associations 2024

Network of differentially expressed genes in HMGA1 transgenics at 2 months (parametric approach) (Pathway Figure Optical Character Recognition, )

Study: PMC3245506
Link: https://pfocr.wikipathways.org/figures/PMC3245506__F2.html
Set type: pathway
Association: protein-pathway associations extracted from figures in published literature
Measurement: association by literature curation

Genes (19):
APP, BID, CD80, ELK1, EOMES, FGF13, HMGA1, ID3, IL2RA, INSIG1, IRF1, ITGAL, KRT10, LTA, NCR1, PRF1, PRKCH, PSEN2, UNK
